Mitochondrial respiratory chain complex III
Homo sapiens, Enrichr library Jensen COMPARTMENTS

Set type: proteins located in a subcellular compartment
Resource: http://compartments.jensenlab.org/

Genes (9):
- BCS1L (BCS1 ubiquinol-cytochrome c reductase complex chaperone)
- CYC1 (cytochrome c1)
- MT-CYB (mitochondrially encoded cytochrome b)
- PMPCB (peptidase, mitochondrial processing subunit beta)
- UQCRB (ubiquinol-cytochrome c reductase binding protein)
- UQCRC1 (ubiquinol-cytochrome c reductase core protein 1)
- UQCRC2 (ubiquinol-cytochrome c reductase core protein 2)
- UQCRFS1 (ubiquinol-cytochrome c reductase, Rieske iron-sulfur polypeptide 1)
- UQCRQ (ubiquinol-cytochrome c reductase complex III subunit VII)
